Organism: Macaca mulatta
Source: Gene Ontology annotations
Aspect: cellular component
Further genes annotated only to more specific terms: 513
Evidence codes: IEA electronic annotation

Genes annotated directly: located in, IEA (7):
CNP TCHP CFAP210 MNS1 ODF1 CFAP45 MBD1

GO term: polymeric cytoskeletal fiber
A component of the cytoskeleton consisting of a homo or heteropolymeric fiber constructed from an indeterminate number of protein subunits.
Identifier: GO:0099513
Parent terms: is a supramolecular fiber; part of cytoskeleton
Child terms with annotated genes: outer dense fiber (4); microtubule (306); intermediate filament (107); actin filament (108)
